GO term: negative regulation of Ras protein signal transduction
Species: Dictyostelium discoideum
Database: Gene Ontology annotations
Description: Any process that stops, prevents, or reduces the frequency, rate or extent of Ras protein signal transduction.
Identifier: GO:0046580
Synonyms: down regulation of Ras protein signal transduction; down-regulation of Ras protein signal transduction; downregulation of Ras protein signal transduction
Parent terms: is a regulation of Ras protein signal transduction; is a negative regulation of small GTPase mediated signal transduction
Regulates: negatively regulates Ras protein signal transduction
Aspect: biological process
Evidence codes: IBA biological aspect of ancestor; IDA direct assay; IEA electronic annotation; IGI genetic interaction; IMP mutant phenotype

Genes annotated directly (12):
- aprA (PhoPQ-activated pathogenicity-related protein): involved in, IDA (occurs in cell cortex) PMID:34788129
- cnrN (C2 tensin-type domain-containing protein): acts upstream of or within, IMP PMID:38940195 | involved in, IEA
- Dd5P4 (RhoGAP domain-containing protein): acts upstream of or within, IMP PMID:30194235
- DDB_G0282055 (C2 domain-containing protein): involved in, IMP PMID:30194235
- DDB_G0288977 (IQGAP-related protein): involved in, IDA (has input rasG) PMID:30622175; IBA
- DDB_G0293044 (hypothetical protein): involved in, IMP (has input rasC; part of response to cAMP) PMID:29626371
- ngap (C2 domain-containing protein): acts upstream of or within, IMP PMID:29109256
- pdeD (beta-lactamase domain-containing protein): involved in, IMP (has input rasC; part of response to cAMP; has input rasG; part of response to cAMP) PMID:29626371
- piaA (cytosolic regulator of adenylate cyclase): involved in, IMP (has input rasC) PMID:20493808
- pkbA (AKT family protein kinase): involved in, IGI with pkgB (has input rasC) PMID:20493808; IEA
- pkgB (SGK family protein kinase): involved in, IGI with pkbA (has input rasC) PMID:20493808; IEA
- pten (3-phosphatidylinositol 3-phosphatase): acts upstream of or within, IMP PMID:38940195 | involved in, IEA
